Organism: Rattus norvegicus
Source: Gene Ontology annotations
Aspect: biological process
Evidence codes: IBA biological aspect of ancestor; IEA electronic annotation; ISO sequence orthology

Genes annotated directly (5):
- Got1 (glutamic-oxaloacetic transaminase 1): acts upstream of or within, ISO
- Glud1 (glutamate dehydrogenase 1): involved in, IBA; ISO
- Glul (glutamate-ammonia ligase): involved in, ISO
- Got2 (glutamic-oxaloacetic transaminase 2): acts upstream of or within, ISO | involved in, ISO
- Rimklbl1 (ribosomal modification protein rimK-like family member B like 1): involved in, IEA

Genes annotated directly: involved in, IEA; ISO (6):
Aldh18a1, Oat, Pycr1, Pycr2, Rimkla, Rimklb

GO term: L-glutamate catabolic process
The chemical reactions and pathways resulting in the breakdown of L-glutamate.
Identifier: GO:0006538
Synonyms: glutamate breakdown; glutamate catabolism; glutamate degradation; glutamic acid catabolic process; glutamic acid catabolism
Parent terms: is a glutamate metabolic process; is a amino acid catabolic process; is a dicarboxylic acid catabolic process; is a proteinogenic amino acid catabolic process
